Jensen COMPARTMENTS
Organism: Homo sapiens
Source: Enrichr
Each entry lists proteins located in a subcellular compartment.

CDK9, CCNT1, CCNH, BCCIP, CDK12, CDK13 (Nuclear cyclin-dependent protein kinase holoenzyme complex)
APP, IGF2R, BCHE, TUBB, ALOX5, CACYBP, SORL1 (Nuclear envelope lumen)
ORC6, REPIN1, ORC2, ORC1, ORC4, ORC3, LRWD1, MCM2 (Nuclear origin of replication recognition complex)
NUP54, NUP35, NUP153, NUTF2, NUP62CL, NPAP1 (Nuclear pore central transport channel)
RANBP2, NUP98, NUP35, NUP153, NPAP1 (Nuclear pore nuclear basket)
NUP107, SEH1L, SEC13, NUP98, NUP43, NUP85, NUP133, NUP160 (Nuclear pore outer ring)
PSMC6, PSMD12, PSMC4, PSMC5, PSMC3, PSMC1 (Nuclear proteasome complex)
POP7, RPP40, POP5, POP4, RPP30, RPP21, POP1 (Nucleolar ribonuclease P complex)
ORC6, REPIN1, ORC5, ORC2, ORC1, ORC4, ORC3, MCM2 (Origin recognition complex)
FLACC1, DDX6, CIMAP1A, AK1, ODF4, ODF1, RSPH1 (Outer dense fiber)
DHTKD1, KGD4, OGDHL, DLST, DLD (Oxoglutarate dehydrogenase complex)
PPP4C, FKBP2, SMOX, OMA1, PNPLA6, PHAX (Polyphosphate kinase complex)
PPP1CC, TOX4, PPP1R12A, WDR82, PPP1R10, PPP1CB (PTW/PP1 phosphatase complex)
CPSF6, HNRNPM, NUDT21, SFPQ, NONO (Paraspeckles)
VAC14, BECN1, NRBF2, PIK3R4, PIK3C3, ATG14 (Phosphatidylinositol 3-kinase complex, class III)
ITPR2, ATP2A3, ITPR3, ATP2A2, DMTN, IRAG1, ATP2A1, EHD1 (Platelet dense tubular network membrane)
NUFIP2, LARP4B, NR0B1, RPL7A, ABCF1 (Polysomal ribosome)
PDRG1, PFDN1, PFDN2, PFDN4, PFDN5, PFDN6 (Prefoldin complex)
PSMA6, PSMA7, PSMA4, PSMA5, PSMA3, PSMA1, DKFZP686D09174, PSMA8 (Proteasome core complex, alpha-subunit complex)
PSMC4, PSMC5, PSMC2, PSMC3, PSMD4, PSMD1, PSMC1, PSMD2 (Proteasome regulatory particle, base subcomplex)
PSMD11, PSMD13, PSMD12, PSMD8, ADRM1, PSMD3, SEM1 (Proteasome regulatory particle, lid subcomplex)
PPP1R15B, PPP1R2, PPP1R11, PPP1R15A, PPP1R3B, SHOC2, NCK1, PPP1CA (Protein phosphatase type 1 complex)
PDHA2, PDHA1, PDHX, PDHB, DLAT, PDK1, PDK2 (Pyruvate dehydrogenase complex)
AGO4, DICER1, AGO3, AGO2, AGO1 (RISC-loading complex)
RAD51B, RAD51D, XRCC3, XRCC2 (Rad51B-Rad51C-Rad51D-XRCC2 complex)
CDC45, GINS4, MCM10, TOP1, TIPIN (Replication fork protection complex)
SDHD, SDHB, SDHC (Respiratory chain complex II)
POP7, RPP40, POP4, RPP30, RPP21, POP1, RPP38 (Ribonuclease P complex)
CASP8, RIPK3, CASP10, CFLAR, FADD, TICAM1 (Ripoptosome)
CYFIP1, ABI1, NCKAP1, ABI2, BRK1, WASF1, WASF2 (SCAR complex)
SMAD3, SMAD2, SNW1, SMAD5, SMAD4, SMAD1, HMGA2, SMAD9 (SMAD protein complex)
SGCG, SGCE, SGCB, SGCA, SGCZ (Sarcoglycan complex)
TRDN, CALU, HRC, CASQ1, CASQ2, CALR, SRL (Sarcoplasmic reticulum lumen)
WDR59, SEH1L, SEC13, NPRL2, NPRL3, MIOS, WDR24 (Seh1-associated complex)
SEPTIN9, SEPTIN7, SEPTIN12, SEPTIN2, SEPTIN6 (Septin cytoskeleton)
SPTLC1, SPTLC2, SPTLC3, ORMDL3, ORMDL1, SPTSSA, ORMDL2, SPTSSB (Serine C-palmitoyltransferase complex)
RNF2, SUZ12, RING1, MACROH2A1, PCGF2 (Sex chromatin)
SRP19, SRP9, SRP54, SRP68, SRP14 (Signal recognition particle)
SRP9, SRP72, SRP54, SRP68, SRP14 (Signal recognition particle, endoplasmic reticulum targeting)
MAGI2, KIRREL2, TRPC6, NPHS1, PODXL, IQGAP1, F11R (Slit diaphragm)
